Organism: Rattus norvegicus
Source: miEAA, miRWalk Diseases mature

microRNAs (30):
- rno-miR-448-5p
- rno-miR-31a-5p
- rno-miR-126a-5p
- rno-miR-203a-5p
- rno-miR-146b-5p
- rno-miR-21-5p
- rno-miR-96-5p
- rno-miR-503-5p
- rno-miR-346
- rno-miR-99a-5p
- rno-miR-214-5p
- rno-miR-34a-5p
- rno-miR-136-5p
- rno-miR-20a-5p
- rno-miR-128-1-5p
- rno-miR-132-5p
- rno-miR-335
- rno-miR-379-5p
- rno-miR-7b
- rno-miR-199a-5p
- rno-miR-380-5p
- rno-miR-30a-5p
- rno-miR-7a-5p
- rno-miR-196a-5p
- rno-miR-216a-5p
- rno-miR-34b-5p
- rno-miR-181b-5p
- rno-miR-217-5p
- rno-miR-377-5p
- rno-miR-147

microRNA set: Polycystic Kidney Diseases
